# lycopene epsilon cyclase activity

Organism: Arabidopsis thaliana
Source: Gene Ontology annotations
Aspect: molecular function
Evidence codes: TAS traceable author statement

Catalysis of the cyclization of an epsilon ring at one end of the lycopene molecule (psi, psi-carotene) to form delta-carotene (epsilon, psi-carotene).

Genes annotated directly (1):
- LUT2 (Lycopene beta/epsilon cyclase protein): enables, TAS PMID:8837513

Identifier: GO:0045435
Parent terms: is a cyclase activity; is a intramolecular oxidoreductase activity
